Organism: Homo sapiens
Source: Enrichr library Enrichr Users Contributed Lists 2020
Set type: gene lists contributed by users
Resource: https://maayanlab.cloud/Enrichr

Genes (10):
- CDK2 (cyclin dependent kinase 2)
- RPS6KA3 (ribosomal protein S6 kinase A3)
- RPS6KA1 (ribosomal protein S6 kinase A1)
- AKT1 (AKT serine/threonine kinase 1)
- PRKCA (protein kinase C alpha)
- AKT3 (AKT serine/threonine kinase 3)
- RPS6KA5 (ribosomal protein S6 kinase A5)
- PRKACA (protein kinase cAMP-activated catalytic subunit alpha)
- ABL1 (ABL proto-oncogene 1, non-receptor tyrosine kinase)
- PRKCB (protein kinase C beta)

Gene set: PamGene significative kinases, CvsT
